Compound: Thiazole derivative 2
Species: Homo sapiens
Database: Probes & Drugs

Targets (5):
- KMT2A (lysine methyltransferase 2A): biochemical pActivity 5.4
- LMNA (lamin A/C): biochemical pActivity 5.2
- MAPT (microtubule associated protein tau): biochemical pActivity 5.28
- MEN1 (menin 1): biochemical pActivity 5.4
- RORC (RAR related orphan receptor C): biochemical pActivity 5.2
